Organism: Rattus norvegicus
Source: miEAA, KEGG mature

microRNAs (33):
rno-let-7i-5p, rno-miR-1-3p, rno-miR-124-3p, rno-miR-129-5p, rno-miR-133a-3p, rno-miR-144-3p, rno-miR-146a-5p, rno-miR-15b-5p, rno-miR-16-5p, rno-miR-17-5p, rno-miR-181a-5p, rno-miR-181c-5p, rno-miR-199a-5p, rno-miR-203a-3p, rno-miR-21-5p, rno-miR-221-3p, rno-miR-222-3p, rno-miR-26b-5p, rno-miR-27a-3p, rno-miR-29a-3p, rno-miR-30a-5p, rno-miR-30b-5p, rno-miR-30c-1-3p, rno-miR-30c-5p, rno-miR-322-5p,
rno-miR-338-3p, rno-miR-344b-1-3p, rno-miR-34a-5p, rno-miR-350, rno-miR-351-3p, rno-miR-384-5p, rno-miR-98-5p, rno-miR-9a-5p

microRNA set: Measles
